ovarian disease
Rattus norvegicus, Alliance of Genome Resources disease annotations

A female reproductive system disease that is located in the ovary.

Identifier: DOID:1100
Synonyms: ovarian diseases
Parent terms: is a gonadal disease; is a Adnexal Diseases
Child terms with annotated genes: leukoencephalopathy with vanishing white matter (5); progressive leukoencephalopathy with ovarian failure (1); acromesomelic dysplasia 3 (1); ovarian dysfunction (55); ovarian cyst (51); ovarian hyperstimulation syndrome (9); Ovarian Neoplasms (243); Primary Ovarian Failure (80)
Further genes annotated only to more specific terms: 336
Evidence codes: IAGP association of genotype and phenotype; IEA electronic annotation; IEP expression pattern

Associated genes (89):
- Amh (anti-Mullerian hormone): marker via orthology, IEA based on AMH (Hsa)
- Amhr2 (anti-Mullerian hormone receptor type 2): marker via orthology, IEA based on AMHR2 (Hsa)
- Aqp5 (aquaporin 5): marker, IEP PMID:38453769
- Atp7b (ATPase copper transporting beta): marker via orthology, IEA based on ATP7B (Hsa)
- Bcl2 (BCL2, apoptosis regulator): marker via orthology, IEA based on BCL2 (Hsa)
- Bcl2l1 (Bcl2-like 1): implicated via orthology, IEA based on BCL2L1 (Hsa)
- Birc5 (baculoviral IAP repeat-containing 5): marker via orthology, IEA based on BIRC5 (Hsa)
- Braf (B-Raf proto-oncogene, serine/threonine kinase): implicated via orthology, IEA based on BRAF (Hsa)
- Brca2 (BRCA2, DNA repair associated): implicated, IAGP PMID:16964288
- Brip1 (BRCA1 interacting DNA helicase 1): implicated via orthology, IEA based on BRIP1 (Hsa)
- Cadm1 (cell adhesion molecule 1): implicated via orthology, IEA based on CADM1 (Hsa)
- Ccnd2 (cyclin D2): implicated via orthology, IEA based on CCND2 (Hsa)
- Ccne1 (cyclin E1): marker via orthology, IEA based on CCNE1 (Hsa)
- Cd44 (CD44 molecule): marker via orthology, IEA based on CD44 (Hsa)
- Cd46 (CD46 molecule): implicated via orthology, IEA based on CD46 (Hsa) | marker via orthology, IEA based on CD46 (Hsa)
- Cd46l1 (CD46 molecule like 1): implicated via orthology, IEA based on CD46 (Hsa) | marker via orthology, IEA based on CD46 (Hsa)
- Cdh1 (cadherin 1): implicated via orthology, IEA based on CDH1 (Hsa) | marker via orthology, IEA based on CDH1 (Hsa)
- Cdk2 (cyclin dependent kinase 2): implicated via orthology, IEA based on CDK2 (Hsa) | marker via orthology, IEA based on CDK2 (Hsa)
- Cdk4 (cyclin-dependent kinase 4): marker via orthology, IEA based on CDK4 (Hsa)
- Cdkn1a (cyclin-dependent kinase inhibitor 1A): marker via orthology, IEA based on CDKN1A (Hsa)
- Cdkn1b (cyclin-dependent kinase inhibitor 1B): marker via orthology, IEA based on CDKN1B (Hsa)
- Cdkn2a (cyclin-dependent kinase inhibitor 2A): implicated via orthology, IEA based on CDKN2A (Hsa) | marker via orthology, IEA based on CDKN2A (Hsa)
- Cdkn2b (cyclin-dependent kinase inhibitor 2B): implicated via orthology, IEA based on CDKN2A (Hsa), CDKN2B (Hsa) | marker via orthology, IEA based on CDKN2A (Hsa)
- Chek2 (checkpoint kinase 2): implicated via orthology, IEA based on CHEK2 (Hsa)
- Ctnna1 (catenin alpha 1): marker via orthology, IEA based on CTNNA1 (Hsa)
- Ctnnb1 (catenin beta 1): marker via orthology, IEA based on CTNNB1 (Hsa)
- Dnmt1 (DNA methyltransferase 1): implicated via orthology, IEA based on DNMT1 (Hsa)
- Egfr (epidermal growth factor receptor): marker via orthology, IEA based on EGFR (Hsa)
- Erbb2 (erb-b2 receptor tyrosine kinase 2): marker via orthology, IEA based on ERBB2 (Hsa)
- Erbb3 (erb-b2 receptor tyrosine kinase 3): marker via orthology, IEA based on ERBB3 (Hsa)
- Erbb4 (erb-b2 receptor tyrosine kinase 4): marker via orthology, IEA based on ERBB4 (Hsa)
- Ercc2 (ERCC excision repair 2, TFIIH core complex helicase subunit): implicated via orthology, IEA based on ERCC2 (Hsa)
- F3 (coagulation factor III, tissue factor): marker, IEP PMID:26370456
- Fancf (FA complementation group F): implicated via orthology, IEA based on FANCF (Hsa)
- Fgf8 (fibroblast growth factor 8): marker via orthology, IEA based on FGF8 (Hsa)
- Fgfr2 (fibroblast growth factor receptor 2): marker via orthology, IEA based on FGFR2 (Hsa)
- Fhit (fragile histidine triad diadenosine triphosphatase): implicated via orthology, IEA based on FHIT (Hsa)
- Flt1 (Fms related receptor tyrosine kinase 1): implicated via orthology, IEA based on FLT1 (Hsa)
- Fshr (follicle stimulating hormone receptor): implicated via orthology, IEA based on FSHR (Hsa)
- Gsk3b (glycogen synthase kinase 3 beta): marker via orthology, IEA based on GSK3B (Hsa)
- Hdac1 (histone deacetylase 1): marker via orthology, IEA based on HDAC1 (Hsa)
- Hdac1l (histone deacetylase 1-like): marker via orthology, IEA based on HDAC1 (Hsa)
- Hdac2 (histone deacetylase 2): marker via orthology, IEA based on HDAC2 (Hsa)
- Hras (HRas proto-oncogene, GTPase): marker via orthology, IEA based on HRAS (Hsa)
- Hrasl1 (HRas proto-oncogene, GTPase like 1): marker via orthology, IEA based on HRAS (Hsa)
- Igfbp3 (insulin-like growth factor binding protein 3): implicated via orthology, IEA based on IGFBP3 (Hsa) | marker via orthology, IEA based on IGFBP3 (Hsa)
- Il6 (interleukin 6): marker, IEP PMID:38453769
- Inha (inhibin subunit alpha): marker via orthology, IEA based on INHA (Hsa)
- Kdr (kinase insert domain receptor): marker via orthology, IEA based on KDR (Hsa)
- Kit (KIT proto-oncogene receptor tyrosine kinase): marker via orthology, IEA based on KIT (Hsa)
- Kras (KRAS proto-oncogene, GTPase): implicated via orthology, IEA based on KRAS (Hsa)
- Lhcgr (luteinizing hormone/choriogonadotropin receptor): marker via orthology, IEA based on LHCGR (Hsa)
- Lnpep (leucyl and cystinyl aminopeptidase): marker via orthology, IEA based on LNPEP (Hsa)
- Map2k1 (mitogen activated protein kinase kinase 1): marker, IEP PMID:38453769 | implicated via orthology, IEA based on MAP2K1 (Hsa)
- Map2k2 (mitogen activated protein kinase kinase 2): implicated via orthology, IEA based on MAP2K2 (Hsa)
- Mcph1 (microcephalin 1): marker via orthology, IEA based on MCPH1 (Hsa)
- Mgp (matrix Gla protein): marker via orthology, IEA based on MGP (Hsa)
- Mmp2 (matrix metallopeptidase 2): implicated via orthology, IEA based on MMP2 (Hsa)
- Msh2 (mutS homolog 2): marker via orthology, IEA based on MSH2 (Hsa)
- Pak1 (p21 (RAC1) activated kinase 1): implicated via orthology, IEA based on PAK1 (Hsa)
- Patl2 (PAT1 homolog 2): implicated via orthology, IEA based on Patl2 (Mmu)
- Pde4d (phosphodiesterase 4D): marker, IEP PMID:38453769
- Pdgfra (platelet derived growth factor receptor alpha): marker via orthology, IEA based on PDGFRA (Hsa)
- Pdgfrb (platelet derived growth factor receptor beta): marker via orthology, IEA based on PDGFRB (Hsa)
- Phb1 (prohibitin 1): implicated via orthology, IEA based on PHB1 (Hsa)
- Phb1l2 (prohibitin 1 like 2): implicated via orthology, IEA based on PHB1 (Hsa)
- Pou5f1 (POU class 5 homeobox 1): marker via orthology, IEA based on POU5F1 (Hsa)
- Ptgs2 (prostaglandin-endoperoxide synthase 2): marker via orthology, IEA based on PTGS2 (Hsa)
- Rb1 (RB transcriptional corepressor 1): implicated via orthology, IEA based on RB1 (Hsa) | marker via orthology, IEA based on RB1 (Hsa)
- Rela (RELA proto-oncogene, NF-kB subunit): marker via orthology, IEA based on RELA (Hsa)
- RT1-Db1 (RT1 class II, locus Db1): implicated via orthology, IEA based on HLA-DRB1 (Hsa)
- RT1-Db2 (RT1 class II, locus Db2): implicated via orthology, IEA based on HLA-DRB1 (Hsa)
- Skp2 (S-phase kinase associated protein 2): marker via orthology, IEA based on SKP2 (Hsa)
- Smad6 (SMAD family member 6): implicated via orthology, IEA based on SMAD6 (Hsa)
- Smad7 (SMAD family member 7): implicated via orthology, IEA based on SMAD7 (Hsa)
- Spp1 (secreted phosphoprotein 1): implicated via orthology, IEA based on SPP1 (Hsa)
- Srsf1 (serine and arginine rich splicing factor 1): marker via orthology, IEA based on SRSF1 (Hsa)
- St14 (ST14 transmembrane serine protease matriptase): marker via orthology, IEA based on ST14 (Hsa)
- Stat3 (signal transducer and activator of transcription 3): marker via orthology, IEA based on STAT3 (Hsa)
- Sult1a1 (sulfotransferase family 1A member 1): implicated via orthology, IEA based on SULT1A1 (Hsa)
- Terc (telomerase RNA component): marker via orthology, IEA based on TERC (Hsa)
- Tert (telomerase reverse transcriptase): marker via orthology, IEA based on TERT (Hsa)
- Timp3 (TIMP metallopeptidase inhibitor 3): marker via orthology, IEA based on TIMP3 (Hsa)
- Tnf (tumor necrosis factor): marker, IEP PMID:38453769
- Top2a (DNA topoisomerase II alpha): marker via orthology, IEA based on TOP2A (Hsa)
- Tp63 (tumor protein p63): implicated via orthology, IEA based on TP63 (Hsa)
- Tp73 (tumor protein p73): implicated via orthology, IEA based on TP73 (Hsa) | marker via orthology, IEA based on TP73 (Hsa)
- Vegfa (vascular endothelial growth factor A): implicated via orthology, IEA based on VEGFA (Hsa)
- Xiap (X-linked inhibitor of apoptosis): implicated via orthology, IEA based on XIAP (Hsa)
